# Variola virus hypothetical protein (gene: C5L)

Organism: Homo sapiens
Source: Enrichr library Virus-Host PPI P-HIPSTer 2020
Set type: human proteins that interact, or are predicted to interact, with a virus or viral protein
Resource: http://phipster.org/

Genes (40):
- ABL1 (ABL proto-oncogene 1, non-receptor tyrosine kinase)
- APP (amyloid beta precursor protein)
- BAD (BCL2 associated agonist of cell death)
- BAG3 (BAG cochaperone 3)
- BAK1 (BCL2 antagonist/killer 1)
- BBC3 (BCL2 binding component 3)
- BCL2L1 (BCL2 like 1)
- BRCA1 (BRCA1 DNA repair associated)
- COPB1 (coat protein complex I subunit beta 1)
- CTNNB1 (catenin beta 1)
- CUL3 (cullin 3)
- DYNC1H1 (dynein cytoplasmic 1 heavy chain 1)
- EP300 (EP300 lysine acetyltransferase)
- GRB2 (growth factor receptor bound protein 2)
- H2BC21 (H2B clustered histone 21)
- HSPA4 (heat shock protein family A (Hsp70) member 4)
- HSPA5 (heat shock protein family A (Hsp70) member 5)
- HSPA8 (heat shock protein family A (Hsp70) member 8)
- MSN (moesin)
- PSMD4 (proteasome 26S subunit ubiquitin receptor, non-ATPase 4)
- RB1 (RB transcriptional corepressor 1)
- RBL1 (RB transcriptional corepressor like 1)
- RBL2 (RB transcriptional corepressor like 2)
- SFN (stratifin)
- SIRT1 (sirtuin 1)
- SMAD3 (SMAD family member 3)
- SRC (SRC proto-oncogene, non-receptor tyrosine kinase)
- STAT1 (signal transducer and activator of transcription 1)
- STAT3 (signal transducer and activator of transcription 3)
- SUMO2 (small ubiquitin like modifier 2)
- UBC (ubiquitin C)
- UBD (ubiquitin like modifier D)
- VARS1 (valyl-tRNA synthetase 1)
- XPO5 (exportin 5)
- YWHAB (tyrosine 3-monooxygenase/tryptophan 5-monooxygenase activation protein beta)
- YWHAE (tyrosine 3-monooxygenase/tryptophan 5-monooxygenase activation protein epsilon)
- YWHAG (tyrosine 3-monooxygenase/tryptophan 5-monooxygenase activation protein gamma)
- YWHAH (tyrosine 3-monooxygenase/tryptophan 5-monooxygenase activation protein eta)
- YWHAQ (tyrosine 3-monooxygenase/tryptophan 5-monooxygenase activation protein theta)
- YWHAZ (tyrosine 3-monooxygenase/tryptophan 5-monooxygenase activation protein zeta)
